# parallel fiber to Purkinje cell synapse (GO:0098688)

Organism: Rattus norvegicus
Source: miEAA, GO Annotations indirect mature

microRNAs (2):
rno-miR-139-5p, rno-miR-132-3p
